Organism: Rattus norvegicus
Source: Alliance of Genome Resources disease annotations
Evidence codes: IEA electronic annotation

Associated genes (1):
- Mir499a (microRNA 499a): implicated via orthology, IEA based on MIR499A (Hsa)

Disease: diabetic autonomic neuropathy
Identifier: DOID:11503
Synonyms: diabetic autonomic neuropathies
Parent terms: is a autonomic neuropathy; is a diabetic neuropathy
